Organism: Canis lupus familiaris
Source: Gene Ontology annotations
Aspect: biological process
Evidence codes: IBA biological aspect of ancestor; IEA electronic annotation

Genes annotated directly (1):
- TWF2 (twinfilin actin binding protein 2): involved in, IBA; IEA

Genes annotated directly: involved in, IEA (5):
FER, TWF1, EPHA2, DMTN, CAPZB

Further genes annotated to more specific terms (11):
- A0A8I3Q4R3
- ABI3 (ABI family member 3)
- AKIRIN1 (akirin 1)
- AVIL (advillin)
- MSTN (myostatin)
- NCKAP1 (NCK associated protein 1)
- OCLN (occludin)
- RAC2 (Rac family small GTPase 2)
- RAC3 (Rac family small GTPase 3)
- WASF2 (WASP family member 2)
- WNT1 (Wnt family member 1)

GO term: regulation of lamellipodium assembly
Any process that modulates the rate, frequency or extent of the formation of a lamellipodium, a thin sheetlike extension of the surface of a migrating cell.
Identifier: GO:0010591
Parent terms: is a regulation of plasma membrane bounded cell projection assembly; is a regulation of lamellipodium organization
Regulates: regulates lamellipodium assembly
Child terms with annotated genes: positive regulation of lamellipodium assembly (11); negative regulation of lamellipodium assembly (1)
